Aotus vociferans: curated Gene Ontology annotations
Source: UniProt-GOA
Evidence codes: ISS sequence or structural similarity

focal adhesion (cellular component, GO:0005925)
- Q6ED60 (Receptor-type tyrosine-protein phosphatase C): located in, ISS

plasma membrane (cellular component, GO:0005886)
- Q6ED60: located in, ISS

protein kinase binding (molecular function, GO:0019901)
- Q6ED60: enables, ISS

protein tyrosine phosphatase activity (molecular function, GO:0004725)
- Q6ED60: enables, ISS

B cell proliferation (biological process, GO:0042100)
- Q6ED60: involved in, ISS

B cell receptor signaling pathway (biological process, GO:0050853)
- Q6ED60: involved in, ISS

T cell differentiation (biological process, GO:0030217)
- Q6ED60: involved in, ISS

T cell receptor signaling pathway (biological process, GO:0050852)
- Q6ED60: involved in, ISS

defense response to virus (biological process, GO:0051607)
- Q6ED60: involved in, ISS

dephosphorylation (biological process, GO:0016311)
- Q6ED60: involved in, ISS

negative regulation of T cell mediated cytotoxicity (biological process, GO:0001915)
- Q6ED60: involved in, ISS

negative regulation of cytokine-mediated signaling pathway (biological process, GO:0001960)
- Q6ED60: involved in, ISS

negative regulation of protein kinase activity (biological process, GO:0006469)
- Q6ED60: involved in, ISS

positive regulation of T cell proliferation (biological process, GO:0042102)
- Q6ED60: involved in, ISS

positive regulation of antigen receptor-mediated signaling pathway (biological process, GO:0050857)
- Q6ED60: involved in, ISS

protein dephosphorylation (biological process, GO:0006470)
- Q6ED60: involved in, ISS

regulation of cell cycle (biological process, GO:0051726)
- Q6ED60: involved in, ISS

release of sequestered calcium ion into cytosol (biological process, GO:0051209)
- Q6ED60: involved in, ISS
